# USF3 (upstream transcription factor family member 3)

Organism: Homo sapiens
Source: ChEA3 tissue library, fibroblast
Content: genes co-expressed with the factor in samples of this tissue

Co-expressed genes (300):
MPV17L, PRRG4, INTU, DCDC1, HELB, C2orf81, PTPN3, CCDC122, SERPINA10, MBD5, LHFPL5, CCDC125, SMAD2, ZNF562, LRRC57, KRTAP9-6, RP11-307A17.2, LRRC25, AC016712.1, UBN2, GRAMD4P3, FAM227A, ZNF8, EYS, LRIG2,
MAEL, SHE, FAM47E, OPRD1, ZNF431, KLRD1, CFAP69, NAIP, CEP126, ACAP1, KCNB1, STMND1, RP5-1000K24.2, C12orf76, EPB41L4A, SACK1F, TIGD1, C4BPB, HCAR1, NWD1, ZNF445, ANXA13, FAM221A, ZNF486, RP11-382D8.5,
RNF125, HELZ, IKZF3, ACOT11, RP11-74M13.4, NIBAN3, WHAMMP3, ZC3H12D, AC009967.3, PRRC2C, SPATA6L, FRMPD1, ERVW-1, NOPCHAP1, SLC19A3, NOTO, ART3, CREG2, AC110926.4, FAM228B, LINC02210, ZNF585B, PTCHD1, KCNG4, SFT2D2,
ZNF843, AP000347.2, ASB11, ARHGAP28, CYP1A2, PCDHA4, BAZ2B, ATP10B, ZNF793, CLMN, CIMIP5, ACBD7, PDILT, NPAT, REL, RP11-270M14.1, CYTH4, LAT2, ALOX12P2, CCDC30, ELOCP33, CCDC144A, MTF1, CR1, RP1L1,
CA5A, RP11-483G21.3, RP11-454F8.2, ABHD1, KMT2C, CATSPERB, FSIP2, NF1, SPATA31A7, DNAAF1, DIPK2B, KIAA1328, AP000769.1, VSIG1, TCAF2, KLHL35, AKR1B15, ZNF587, BPTF, TOR1AIP2, AGO3, LCOR, STK33, RP11-153M7.3, SMG1P1,
TESMIN, MYLK3, WDPCP, GOLGA2P5, AGBL4, ADAMTSL3, RASSF6, TPH2, DUOX1, CEACAM22P, EPC1, ZNF169, ZNF611, BCL2L14, NOS2P3, NFAT5, CNBD2, MRLN, OPHN1, CNKSR3, RNFT2, ZNF789, ARHGAP15, TRIM52, RPS6KA5,
ATP6V0A2, SYNE4, BCLAF3, ZFP14, RNF217, GPATCH2L, LRCH3, ZNF506, PRSS27, MANSC1, SLFN12L, INPP5B, TMEM105, ABI2, ACACB, CFAP97D1, ZNF280D, TCF23, SRGAP1, ADGRF1, IL12RB1, RIMS2, PCDHGA8, ZNF471, KCNJ11,
RP11-566K19.12, KHDC1, SLC22A11, AL023806.1, RABGAP1L, RP11-231P20.2, ZNF724, CTD-2542C24.2, ZNF554, ZNF670-ZNF695, GADL1, ZKSCAN1, CLEC7A, SPRYD4, TJP1, PGM5P2, DISP2, CYSLTR1, RP11-77H9.1, WFDC8, ANKLE1, CFAP107, HIVEP1, SCAI, SMG1,
UNC80, DNAJC2, ATP1A4, STAP2, ATP9B, TCEANC2, IGSF6, CDC20B, CA1, BDH1, PTPN2, IAPP, RDH13, SMIM5, CHD2, ZNF621, CCDC62, ZNF850, TNFSF14, HINFP, LY9, KYNU, KMT2A, PAAF1, PCDH11X,
CYP2B7P, ZNF148, KIR3DX1, NKTR, ATXN2, ELK4, ARL17A, ZNF674, UGT1A1, KMT2E, ZNF675, ALG11, CHST9, UBE2Q2P2, ABCA13, ODAPH, ZNF141, HAVCR2, AFF1, LPO, YPEL1, TMPRSS3, AACS, HYAL4, BRAF,
RP11-484L7.2, RDH16, MRTFB, XKR9, NCOR1, FCRL2, ZNF814, KANSL1, C2CD3, ZNF347, TMC7, POMK, EYA3, IYD, ZNF264, NIPAL1, HERC2P9, EFCAB6, ZKSCAN3, AC016582.2, DOCK5, CTXND1, VAV1, PDE6A, MCF2L2,
TCF4, RP11-209M4.1, ZNF785, FBXW10, PADI4, RP11-1023L17.1, YAF2, PDZD2, RP11-646I6.3, FRK, KANK3, BPIFB1, ZNF283, ANKRD36B, RSPH10B, CATSPERG, GLIPR1L2, GOSR1, AIPL1, B4GALNT2, ZNF681, MSH5, TMEM212, REXO1L1P, MRPL49P1
